# diabetes mellitus

Organism: Homo sapiens
Source: Harmonizome dataset GWASdb SNP-Phenotype Associations
Set type: phenotype
Association: gene-phenotype associations by manual GWAS curation
Measurement: genetic association by data aggregation from genome-wide association and other genetic association studies

Genes (1639):
HLA-DRA, HPR, HLA-DQB1, INS, MYRF, TOMM40, C6orf47, HLA-DQA1, HECTD4, NOTCH4, BAG6, HSPA1L, PPT2, TNXB, HLA-DQB2, VWA7, RNF5, TAP2, HLA-DOB, MICB, HSPA1B, CFB, WHR1, C2, MSH5,
SLC44A4, APOM, BTNL2, DDX39B, KIAA0825, FADS1, GGT1, KCNQ1, MAP3K15, HS6ST3, SFI1, NECTIN2, LPA, IL2RA, SH2B3, IZUMO1, MYH9, G6PC2, APOE, FTO, ABO, ARHGAP22, SYNPO, SVIL, FGF21,
SLC26A9, RNF185, RPS26, LIMK2, GABRB3, HNF1A, NCSTN, ADGRD1, LOC339529, PDE3A, ENOX1, FADS2, LARGE1, ERBB3, UCHL3, MYSM1, PLXDC2, TBC1D4, IGF2BP2, LMO7, SAP30L, GLIS3, PDZRN3, RBFOX1, TCF7L2,
CHST11, CHN2, HPS4, CALM2, TMEFF2, SPARC, SCN2B, SSU72, ADGRL3, TNFRSF11A, LY6G6C, SLIT3, ELOVL2, GPANK1, SLC9A9, SERPINE1, DHRS11, NCKAP1L, GRIK2, SRGAP1, SETBP1, TENM2, LOC728755, GAS2, TMEM132D,
HRH4, IGF2, PDE8A, VEPH1, TENM4, RAB3IL1, CSMD1, MAGI3, INSR, CARS1, SGF29, HKDC1, ARAP1, NUPR1, CUBN, KIF26B, SDK2, TTC39B, PDLIM5, HTR7, ATF6, STEAP1B, PTPRM, LOC100506023, OSCP1,
DPP4, LMO1, RGS7, COMMD6, SGCZ, TFIP11, SORBS1, CLPTM1L, NTMT1, TVP23B, GCK, CREG2, PCSK2, ABCA4, EP400, TNRC6B, NTM, ACKR1, MAP7, ASAP1, SLC24A3, LINC02389, CLIP4, ARGFX, KCNQ3,
ZNRF1, CREB5, NRG1, CTNND2, PRR11, CD58, OPCML, CPVL, ELMO1, MALRD1, OTULINL, SULT1A2, SH3BP4, MGAT5, RSPO3, NUDT8, GABRA4, PRLR, CNTN4, MSRB3, AKAP11, SPAG16, NRXN3, MINDY2, BCL2,
KIF16B, SKIC2, RBM47, KRT74, CACNA1C, UNC5C, ADRA1A, PDE6C, ST3GAL1, NAV2, RAB6B, MAEA, MACROD2, CNTNAP2, RYR3, CCDC6, ALK, ANO2, QSOX1, BAALC, MAN2A1, RORA, GNB3, USP5, ABCB11,
LOC646736, TSBP1, MAN1A1, LINC00477, USH2A, SLIT2, SEMA5A, LOC100294145, MARCHF1, CAMK2D, TVP23C-CDRT4, LHFPL6, ARHGAP42, GRAMD1B, PTGES, PRKN, PDZD2, KCNJ6, TPI1, TBC1D14, SLC16A9, ATRNL1, ROR1, SPOCK1, RYR2,
SMYD3, MANBA, ASTN2, PGPEP1L, PDE5A, RPS6KA2, ABCC4, ANKS1A, ADAM10, WWOX, PDXDC1, VKORC1L1, ZNF626, PRRC2A, CCDC33, IFNGR1, PANX1, BCAS3, RETREG1, DTHD1, NAALADL2, SLC38A7, CYP4A11, USP45, PAX9,
NPAS3, TTC23L, LRRC23, HDAC4, DPP10, MTUS1, SORBS2, PPP2R2C, PPM1H, PTPN2, GPM6A, TSNARE1, FRMD4B, PLEKHA2, N4BP2, RNF8, UBE2D3, PDE4B, ZNF385B, TBX10, KCNK17, NETO1, TTC39A, KCNJ15, CSMD3,
KCNN2, MAML3, NEDD4L, SRL, MICU3, SV2B, CACNA2D1, XPNPEP3, CBFA2T3, ATP6V0A4, FGD3, PACRG, MARCHF11, NCALD, COL19A1, ACER2, TAFA4, ZBTB16, NPSR1, CYRIB, HS2ST1, CLEC16A, SEZ6L, FBXL7, GPC5,
CDHR5, PTPRT, WDPCP, ODF1, ERG, SLC9B1, WFS1, ISM1, DNER, CEP135, DNAI3, MITF, TNFRSF21, IL12RB1, COL5A1, GRM7, DNAH11, TXNRD1, MIDN, SNTB1, LEPR, RIMS2, ANKRD53, PIK3R5, APOLD1,
NTN1, NAA25, CDKN2B-AS1, PSORS1C2, C8B, RNF149, CNTN1, PTPRD, FGF12, KCTD19, PLEKHG4, PBX1, OSBPL3, OR2L13, RPP30, ACACB, MAP3K5, RBMS3, SLC6A6, CAMK4, GSPT1, C4orf50, ABI3BP, SAMD3, ARMC2,
ITPR3, SYN3, NDST4, WDFY4, LINC00578, MYO5B, SERPINF2, IPCEF1, ZDHHC19, FMN1, TBC1D15, SNTG1, TMEM63C, NRXN1, LRRC36, VWA8, RPTOR, DGKB, MED11, FXYD1, LOC645513, EGFR, DPF3, EDIL3, CTLA4,
SACK1H, INPP4B, ZNF202, RNF17, ADGRA3, TBCA, SLC25A37, EPHB1, GAP43, NRG3, PLIN3, PHACTR2, LOC284661, ZNF622, SNX10, PDE1C, PLG, NOD1, TTC12, GRIN2B, KCNMA1, SGSM2, CDH20, CFAP54, PCDH9,
LOC400682, NEGR1, MGAT4C, CPAMD8, ZBTB41, ASIC2, FABP2, LTBP1, MOB3A, PHLPP1, CAMK1D, GDNF, PYHIN1, DTD1, FAM204A, KLHL29, EPB41L2, PRAMEF12, NID1, NCOA1, TTLL11, ITGA9, SH3BGR, FAM20A, ANKRD40CL,
KDM3A, PEX7, SYT17, RTF2, DIRC3, DLG2, MRPS18A, DCC, ANP32CP, PDE11A, COBL, PTPRG, JAKMIP1, CERS6, TSPAN18, ATP10A, DHRS3, LILRB4, SRGAP3, EHMT2, HLA-DQA2, C6orf15, BRD2, CUX2, TCF19,
HCP5, SH3BP5, ZBP1, WWC1, LOC643770, ITGA8, TIMP3, MAPRE2, PRICKLE2, PKD1L2, MS4A4A, CEMIP2, LIMCH1, SEMA3A, KRT2, PLXNA4, LOC100128714, BACH2, RFC2, DPP8, CDKAL1, MICA, COL26A1, RNF212, AGPAT1,
PDE10A, GBE1, ERC2, TDO2, BACE2, FOCAD, FXYD3, DSCAML1, MYO19, LOC349160, TMEM201, RIMS1, TCP11, GCKR, CAPN2, GPSM3, CFAP47, TLL1, SYNDIG1, MCTP2, MAK, STK40, DAB1, ABCA13, AKAP12,
CTSH, GRIA4, KALRN, MKKS, MMS22L, SMARCA2, CNOT1, ZBTB20, ALMS1, PCSK1, HLA-C, SULF1, HLA-B, FARP2, SV2C, ZNF827, RASGRP1, YPEL1, IFIH1, SLC30A8, ADCY8, FLOT1, NCKAP5, THBS4, JAZF1,
PSORS1C1, THADA, C12orf43, CELSR2, BMPR1B, IL12RB2, CNTN5, CDH13, HCG18, OTOGL, ALG6, ITGA1, RNF181, ABHD16A, MLX, LOC100287329, VPS4B, POU5F1, AAK1, VWF, HLTF, SCN7A, MUC21, PLA2G4C, TRA2A,
PALD1, BLTP1, EXOC3L4, GSDMB, COL4A1, GRHL2, QSER1, CCDC102B, SLC16A13, BMP5, USP53, RNF39, OASL, AFF3, EFR3B, MUCL3, BNC2, ABCF1, SKAP2, PSORS1C3, FCRL3, SIRPG, HNF1B, MTNR1B, COL1A2,
ERBB4, AP3S2, CD69, TAP1, HPSE2, PRKD2, CDC123, TRPM3, POLR1H, LY6G5B, KCNJ11, HMG20A, TRIM31, LOC157273, PSMB8, TYK2, MEG3, TGFBR3, TRIM40, LY6G6E, BMAL1, PRC1, ZFAND3, GPSM1, AGER,
HNF4A, HCG23, PPP1R18, UBE2E2, CD226, TP53INP1, FSTL4, CLU, PPP1R37, LPAR3, VARS2, CCNQ, UBASH3A, SLC12A9, TNKS2, TH, TRIP6, C11orf65, SRR, RPSAP52, BCO2, HCG9, SLC22A3, AGBL1, COL4A2,
CAPSL, EFCAB8, KIF11, GRK5, CNTN6, HLA-DPA1, MRPS35, GAB3, LAMA1, HCG26, VGLL4, IL18, ADAMTS9-AS2, DNAJC27, ANK1, PEPD, CTNNA3, ZNF536, GPC6, ACOXL, ZMAT4, RAB3GAP1, KCNK16, SGCG, IL10,
HYDIN, LPAL2, PSKH1, LY6G5C, ARPP21, NPRL3, ST6GAL1, SDHAF4, APOC4, DUSP16, NOTCH2, VPS26A, RBMS1, LTA, PPIL6, LST1, CARD9, CLEC2D, ADCY5, SRRT, SNORD48, DPEP2, SLC36A4, TAFA1, HLA-DPB1,
C1QTNF6, BLTP3A, PPARG, PRKCQ, CPEB3, ATM, SLC9B2, GDAP1L1, NUCKS1, ZKSCAN8P1, ZNF483, AHI1-DT, NPAT, MGLL, CNTLN, BCL3, CMIP, GCC1, THSD4, UVSSA, ARHGAP15, PCNX2, PGM1, DNAH2, JAZF1-AS1,
FYB2, IL2, C3orf85, DARS2, ZSWIM3, BEST3, CAMTA1, PRIM2, ZFP36L1, TMEM163, SASH1, BST1, C12orf60, IDE, AQP4-AS1, FAT3, AHI1, MAML2, RFK, PRKAG2, MAP3K1, TEX12, NALF1, GALNT18, BORCS8-MEF2B,
SYT1, NR1I3, GCNT1, MS4A6A, MGAT1, SHISA9, BTG1, ROR2, RARRES1, CENPW, LOC100506532, CACHD1, KIRREL3, SLC22A23, RHOU, ARHGEF7, RNF10, YAP1, FOXK1, ADGB, ETS1, SORCS2, GABRG3, SPATA16, MORC1,
PRMT8, ZNF512, TOMM7, CORO2A, RETN, PALM2AKAP2, ADAD1, PPARD, PVT1, SNRPN, CD2BP2, EXD3, FHIT, TBC1D10B, USP3, HDAC9, AKR1E2, KLHL42, CLSTN2, SNX29, SLCO3A1, SCARB2, CCBE1, ABCA1, TRPM1,
CACNG2, LOC100505718, PTH1R, ZNF804B, BPI, CCNJL, PTGFRN, ZNF615, CASR, TNRC6A, ACHE, SYK, CCDC102A, TCERG1L, PIWIL4, SHROOM2, OPRM1, LDLRAD3, SPATA31H1, SPECC1, ADGRV1, FST, POGLUT3, VAV3, IGF1,
LINC00486, MAGI2, TNNI3K, LAMA2, MAGI1, CLPTM1, LOC100288798, GNLY, NRIP1, CFDP1, ZFAT, LOC388813, LRRTM4, SLC13A1, CACNG3, SRP68, XXYLT1, SRPRB, PARD3B, DNAH8, VPS13A, PEX5L, HIGD1C, ANKH, SLC44A3,
CR2, TMPO, SAMD12, HIVEP3, USP12, CETP, NMNAT2, ZNF239, RGS17, STK32C, PIEZO2, IL7R, CHUK, CR1, ABCC8, PER3, ABHD17C, DLGAP2, NOX5, DOCK5, STUM, ICA1, PLS1, ACP7, SULT4A1,
LPIN2, PRR22, MPHOSPH6, RPL6, PREX2, PRR14L, TRAFD1, CCDC92, SUPV3L1, ZFAND6, DSG3, KIAA1671, ZNF608, VAV2, FOXP1, IFT38, TSPAN5, MAPK14, SYNE3, LRMDA, DDX20, CCDC175, GRB10, GRIK4, TMEM108,
ALX4, IPPK, ABCA8, GLRA3, PICALM, HEPACAM, MED27, LOC100507205, DOK6, PRKG2, IL1RAP, NUDT21, TNFRSF1B, COL13A1, KCNAB1, RAPGEF1, AMZ1, SAMD5, EXT2, CDH12, EYA2, PDE4A, SLIT1, FHOD3, CTSB,
LMX1B, ARHGAP26, RFTN1, ZNF8, OXR1, LRP11, ABCA7, SRBD1, DSG4, CGNL1, ST6GAL2, VAX1, CFAP53, MMP26, ATP9B, ZNF451, AQP9, PEAK1, CHODL, GABRE, COX7B2, EMSY, STAT4, NTN4, HORMAD2,
ZNF664, TEX41, TBC1D31, SPEN-AS1, ALS2, ME3, HLA-DRB1, TBL1X, KIAA1217, HECTD3, COL4A3, SANBR, MAP3K11, GRIK1, PRR16, SLC12A3, TMED7-TICAM2, TMEM260, ANKS1B, PTEN, GULP1, LOC399715, TBCD, SYT14, NKAIN3,
LHX6, KIF17, RNF34, SUCLG2, ST6GALNAC3, INKA2, APLF, TRPC1, NFIA, PCNX1, IQSEC1, EMBP1, TLE2, CDHR3, ADAMTSL1, AFAP1, TIAM1, EYS, ADAM12, MPRIP, PYY, ATP8A1, BEND3, THSD7A, ATXN7,
BCL11A, LAMC2, ELMOD3, TMED3, EPHA4, FER, IQCJ, AP4B1, STT3A, ZNF365, SLC35F1, SH3YL1, MUM1, LOC100506944, TINAG, CFH, UBE3C, THRB, NXPH1, DAPK1, SLC14A2, PTPN11, LDLR, KNSTRN, NUTF2,
CFAP221, LY96, SLC12A8, DIPK1B, LOC643542, DDOST, NEBL, MAP3K20, LOC646730, C8orf34, SARDH, COL18A1, SH3RF2, PIGL, PODXL, APOB, PRKG1, CADPS, HAPLN1, CAV2, KLK14, SRPK2, CFAP61, CTSA, ANKRD50,
SAA2, IQGAP2, SLC20A2, SLC8A1, SPEN, ZNF350, ANK2, PRCP, IL34, LIPC, LY86-AS1, NOX4, EPHA3, DCDC2, ZNF71, CORO1C, P4HA2, SLC25A26, NPHP3-AS1, GPR20, FLI1, GRM4, RNLS, RTL1, GLIPR1,
DSCAM, KLHL1, NAV3, LEMD3, DNM3, ZBTB38, BCKDHB, ESPL1, AJAP1, TTC41P, GPATCH1, REXO6P, DNAH9, COX4I1, MAP3K13, PUS10, GRID1, DMD, ALPP, THOC5, PINK1, TSHR, EML6, PLEKHG7, TSPAN15,
XYLT1, TFDP1, VSIG10, WDR93, XIRP2, BMERB1, ING3, FUT2, TTC38, ZNF836, ENO4, PDE8B, PRKCA, IQGAP3, RANBP3, C7, NLGN1, HRH1, PLOD2, ERO1A, FITM2, TMEM135, SEMA6D, VPS13C, ZNRF3,
TMC1, MS4A14, LEKR1, NFIC, DRC8, PARP4, CD28, SLC6A20, KCNN3, GP6, KIN, ADAMTS9, SMS, TULP4, IKBKB, TUBGCP6, SYNE1, WLS, SMAD7, TMPRSS15, CPPED1, ZDHHC21, CCDC60, CDH17, CNGB3,
NR3C2, PRDM2, PGBD5, DNAH7, TMEM170A, FLVCR1, TFAP2B, SEC16A, GPHN, MEGF10, MIR100HG, OTUD7A, KRR1, AFAP1L1, B4GALT6, PLCB4, CRYBA4, RGS6, UBE2G1, GRIA3, SLC25A21, TTC13, MIR31HG, FBXW7, GNAO1,
ADA2, EXOC2, BIN1, BASP1-AS1, LNPK, PLA2R1, CACNA2D4, RPL3L, DHRS12, UBASH3B, DYSF, KCNA2, PLB1, MRPL1, HTR5A, AHNAK, GSG1L, PGLYRP4, PPFIA2, REV3L, JKAMP, SDK1, SGSM1, NKAIN2, RBM18,
RUNX2, LOC100505498, BUD13, GJA9-MYCBP, DOCK8, HS3ST2, LOC100506869, NOL4, RELCH, LUZP2, SGK1, SPATS1, TSLIG3C, DYNC1I1, MAD1L1, TMEM120B, CLUL1, LVRN, KDM2B, TFRC, CHL1, EFR3A, KANSL1, PDSS1, ABTB2,
PAX2, SLC12A1, TNIP1, GALNT2, GABRG1, LOC440704, CDYL2, AKT3, ITGB8, DENND1A, JAK1, MSH6, TBC1D1, CASP8, APBB1IP, VTCN1, SIK3, DNAJC25, SNHG28, CYP2U1, CENPL, NCOR1, LARP1B, ENPP5, TSPO,
ARPIN-AP3S2, HPF1, TSPAN8, ZNF335, L3HYPDH, PVR, SLC4A5, ITGB3, DEF8, MRPS33, TMF1, AUTS2, CNBD1, PBLD, COL23A1, CELF2, TTC19, PPFIBP2, LMCD1, IL15, SORL1, RALGAPA2, EFTUD2, MYO18A, SPNS3,
PRTG, ATP8A2, EFNA5, MEIS1, SPTB, PELI1, MYO3B, NUP214, PLCG2, DEMA1, CA10, WIPI1, ARHGAP8, SAGE1, CCR3, GPATCH2, GRIN3A, C5orf63, C9orf72, FAM107A, STAC, L3MBTL4, LAMB1, MIRLET7BHG, SF3A2,
FSTL5, PIGN, PTDSS1, BNIP3, MTHFSD, TBC1D5, GALNTL6, ESF1, MAP3K4, RHBDL2, CA5A, L3MBTL3, CASP4, ERV3-1, SLCO6A1, DCDC2C, SCLY, OSTF1, CABLES1, LHPP, LOC100289495, ADAMTS16, CDH5, PPP1R14A, MLKL,
NDUFS1, PRDM11, FRMPD2, MAST4, CDA, IQGAP1, SLC14A1, ENTREP2, BMP6, B4GALNT3, WFDC1, SPIRE1, MLIP, TRMT10A, GBF1, ARGLU1-DT, CXCR6, FGD5, C1S, DSG1, C12orf57, KDM4C, ATRN, TMTC1, TMEM45A,
MSI2, TRRAP, XPO1, ROBO2, MBP, RRAS2, AGBL4, P2RY2, MCM8, PTPN5, FRMD7, PSD3, GLP2R, ESPNP, FA2H, ADAM30, C1QA, SELE, GNA14, VSX2, SLC1A1, MROH8, USP34, LIN52, EPHA5,
GRM5, CCDC146, SLC25A43, LCP2, WDR86, POU6F2, CERS3, PIK3C2A, PTGR3, CEMIP, STON1-GTF2A1L, FBXO32, SEC16B, PLEKHG3, VAT1L, LPGAT1, STXBP4, PDE4D, GLG1, LRRC32, DPYD, NPR2, SLC6A7, MCTP1, LOC100506497,
CACNA1I, RAP2A, CRB1, PIP5K1B, TYR, SLC7A2, SCARB1, NTRK3, LINC01630, HHIP, UNC13C, CPNE4, TNS3, DNAAF19, TRMT9B, ALDH3A1, ARFGEF3, HADHA, MAPKAP1, RPN2, CACNA2D3, ASPH, SMARCAD1, TRIO, NIPA1,
TRAPPC9, OVCH1, MYOM3, SLC16A7, ARHGAP6, UNC5B, PALLD, NPAS2, KCNIP4, ENTPD5, RAB27B, USP10, LRP6, CYRIA, CCSER1, SCHIP1, STN1, ANKRD46, FRAS1, FOXN3, GABRB1, TMEM132B, ZBTB35, TMEM51, RGS13,
IGSF21, ZFAND2A, TRIM34, PARVB, SFMBT2, KATNAL2, CXCL13, SNTA1, SOX5, GGT7, ZNF385D, PATJ, RAB40C, SPTLC3, TTC3, HK1, SIK2, SLC35F4, CTNNA2, TRIM44, MAP3K7CL, ANKRD6, GRM1, GREB1, TSPAN9,
LDAH, ARHGAP18, HPGDS, SPRED2, STK32B, IL18RAP, GLE1, SNAP47, NCOA6, GALNT13, ANKRD16, CDK5RAP1, NUCB2, SYT9, KANSL1L, PLSCR2, GRIP1, PLEK, TRIM5, TCF4, KRT81, FN3K, SERPINA4, BTBD10, LOC400958,
CRMP1, PROX2, ODF2, KBTBD12, ETS2, LPP, LYPD6, RAB5A, METTL14, NIPSNAP3A, FRY, CSRNP3, PAX5, RAX, BICD2, LOC285889, UCHL1, LRP8, TDRP, CYP2C9, AGAP1, SKAP1, PSMA5, PCDHB4, MYH16,
EMILIN2, WFDC3, ATP1A1, RNF111, PDLIM1, SELL, CPQ, IKZF2, KLF7, AKAP13, CT45A6, ZNF516, TMEM131L, SOX7, UBAP2, MPC2, DELEC1, DOCK4, ATE1, ERI3, ENO3, HMGA2, BLOC1S5-TXNDC5, C4orf17, ZPR1,
ARHGAP24, PRICKLE1, ZNF804A, PIGU, SLC17A9, LINGO2, ANK3, SLC39A10, AMPH, PPP6R3, PNPLA7, ZNF610, HIVEP2, NPTXR, CDK14, STIM1, MYBPH, FOXJ3, IRAK3, LRFN2, GYPC, PJA2, ATP13A4, HMGCR, POLK,
KIF14, RAPGEF4, SVEP1, PDCD6IP, CASZ1, KLHL20, RWDD2B, DACH1, ADAMTS5, HSDL1, F5, UBE2R2, MUC16, RORC, ARHGEF28, ARSJ, SERGEF, FASTKD3, MECOM, ZDHHC2, IL1RAPL1, TYSND1, COLEC12, ESS2, ARHGAP17,
MMP16, MINPP1, MLLT11, VIPR2, KCNIP1, EYA3, PFKP, GNAT3, GRIA1, SIDT1, SYT6, NEDD9, KCTD8, LXN, EMC2, CREB1, SMURF1, TNFAIP1, TRPS1, SLC22A12, ELOC, DNAJC3, MYO18B, CLEC6A, ZNF521,
GAS7, RAB30, MEGF11, CDH22, NTF3, TAFA2, NELL1, DHX33, NECAB1, GRID2, ZDHHC7, SLC9A2, CHST9, IL13RA1, GNG12, RNFT2, GLS2, TP63, TG, AHSA2P, TMTC2, DCP1B, PEX13, MPP4, TRIM10,
GUCA1C, PTPRB, BRIP1, EPB41L1, UBE3B, KLHL25, ATG5, MAP2K5, WDR36, DLST, MATN2, KIF4A, NHEG1, F13A1

Link: http://jjwanglab.org/gwasdb/gwasdb2/gwasdb2/go_trait/HP:0000819
